# hypergranulosis

Organism: Mus musculus
Source: Mouse Genome Informatics, Mammalian Phenotype annotations of single-gene genotypes

increased thickness of the granular layer of the epidermis

Genes whose perturbation gives this phenotype (8):
- Ttc7 (tetratricopeptide repeat domain 7): Ttc7<fsn>/Ttc7<fsn> PMID:7650236
- Ahr (aryl-hydrocarbon receptor): Ahr<tm1Gonz>/Ahr<tm1Gonz> PMID:9396142
- Hr (Hr, lysine demethylase and nuclear receptor corepressor): Hr<rh-R>/Hr<rh-R> PMID:20080498
- Krt10 (keratin 10): Krt10<tm2Tmm>/Krt10<tm2Tmm> PMID:24751727
- Ctsl (cathepsin L): Ctsl<nkt>/Ctsl<nkt> PMID:10199917
- Krt2 (keratin 2): Krt2<tm1a(KOMP)Wtsi>/Krt2<tm1a(KOMP)Wtsi> PMID:24751727
- Gsdma3 (gasdermin A3): Gsdma3<Rim3>/Gsdma3<Rim3> PMID:9434940; Gsdma3<Rim3>/Gsdma3<+> PMID:9434940
- Mpzl3 (myelin protein zero-like 3): Mpzl3<tm1(KOMP)Mbp>/Mpzl3<tm1(KOMP)Mbp> PMID:24531688

Identifier: MP:0009600
Parent terms: is a thick epidermis stratum granulosum
